Organism: Rattus norvegicus
Source: Alliance of Genome Resources disease annotations
Evidence codes: IEA electronic annotation

Associated genes (1):
- Pax3 (paired box 3): implicated via orthology, IEA based on PAX3 (Hsa), Pax3 (Mmu)

Disease: Waardenburg syndrome type 3
A Waardenburg syndrome characterized by upper limb anomalies, congenital hearing loss, dystopia canthorum and pigmentation anomalies of eyes, hair, and skin that has material basis in heterozygous or homozygous mutation in the PAX3 gene on chromosome 2q36.
Identifier: DOID:0110949
Synonyms: Klein Waardenburg syndrome; Waardenburg syndrome, type III; Waardenburg syndrome with upper limb anomalies; WS3
Parent terms: is a Waardenburg syndrome
